microRNA set: GO0006012 galactose metabolic process
Species: Homo sapiens
Database: miEAA, miRWalk GO mature

microRNAs (16):
- hsa-miR-122-5p
- hsa-miR-1-3p
- hsa-miR-346
- hsa-miR-615-3p
- hsa-miR-18a-5p
- hsa-miR-222-3p
- hsa-miR-197-3p
- hsa-miR-484
- hsa-miR-124-3p
- hsa-miR-26b-5p
- hsa-miR-15b-5p
- hsa-miR-16-5p
- hsa-miR-155-5p
- hsa-miR-128-3p
- hsa-miR-1225-5p
- hsa-miR-148a-5p
